# 11-beta-hydroxysteroid dehydrogenase (NAD+) activity

Organism: Rattus norvegicus
Source: Gene Ontology annotations
Aspect: molecular function
Evidence codes: IBA biological aspect of ancestor; IEA electronic annotation; ISO sequence orthology

Catalysis of the reaction: an 11-beta-hydroxysteroid + NAD+ = an 11-oxosteroid + NADH + H+.

Genes annotated directly (1):
- Hsd11b2 (hydroxysteroid 11-beta dehydrogenase 2): enables, IBA; IEA; ISO

Identifier: GO:0070523
Parent terms: is a steroid dehydrogenase activity, acting on the CH-OH group of donors, NAD or NADP as acceptor
